Organism: Homo sapiens
Source: miEAA, miRTarBase mature

microRNAs (1):
hsa-miR-335-5p

microRNA set: TEX36
